Phenotype: Third trimester onset
Species: Homo sapiens
Database: Human Phenotype Ontology gene annotations
Description: This term refers to a phenotypic feature that was first observed prior to birth during the third trimester, which is defined as 28 weeks and zero days (28+0) of gestation and beyond.
Identifier: HP:0034197
Parent terms: is a Fetal onset

Genes with this phenotype in their diseases (60):
- UBR1 (ubiquitin protein ligase E3 component n-recognin 1): Johanson-Blizzard syndrome (OMIM:243800, 1/1)
- RECQL4 (RecQ like helicase 4): Baller-Gerold syndrome (OMIM:218600, 2/6)
- EMILIN1 (elastin microfibril interfacer 1): arterial tortuosity-bone fragility syndrome (OMIM:620908, 1/6)
- SUPT7L (SPT7 like, STAGA complex subunit gamma): FISCHER-ZIRNSAK PROGEROID SYNDROME (OMIM:621130, 1/1)
- RNU6ATAC (RNA, U6atac small nuclear): Mendez-Johnson immunoneurologic syndrome (OMIM:621585, 1/3)
- KMT2D (lysine methyltransferase 2D): choanal atresia-athelia-hypothyroidism-delayed puberty-short stature syndrome (OMIM:620186, 1/9)
- ZIC3 (Zic family zinc finger 3): VACTERL association, X-linked, with or without hydrocephalus (OMIM:314390, 1/1)
- ALG1 (ALG1 chitobiosyldiphosphodolichol beta-mannosyltransferase): ALG1-congenital disorder of glycosylation (OMIM:608540, 1/1)
- NDUFB11 (NADH:ubiquinone oxidoreductase subunit B11): linear skin defects with multiple congenital anomalies 3 (OMIM:300952, 1/2)
- SOX18 (SRY-box transcription factor 18): hypotrichosis-lymphedema-telangiectasia syndrome (OMIM:607823, 1/5)
- TRA2B (transformer 2 beta homolog): Ramond-Elliott neurodevelopmental syndrome (OMIM:621421, 1/1)
- RRAGC (Ras related GTP binding C): Long-Olsen-Distelmaier syndrome (OMIM:620609, 1/1)
- ADGRG6 (adhesion G protein-coupled receptor G6): lethal congenital contracture syndrome 9 (OMIM:616503, 1/4)
- TM2D3 (TM2 domain containing 3): neurocardiorenal malformation syndrome (OMIM:621379, 1/4)
- CNTNAP1 (contactin associated protein 1): lethal congenital contracture syndrome 7 (OMIM:616286, 4/4)
- PYCR1 (pyrroline-5-carboxylate reductase 1): autosomal recessive cutis laxa type 2B (OMIM:612940, 5/5)
- MRPS22 (mitochondrial ribosomal protein S22): hypotonia with lactic acidemia and hyperammonemia (OMIM:611719, 3/3)
- ARID2 (AT-rich interaction domain 2): Coffin-Siris syndrome 6 (OMIM:617808, 1/1)
- WSB2 (WD repeat and SOCS box containing 2): Luo-Agrawal neurodevelopmental syndrome (OMIM:621552, 2/5)
- COASY (Coenzyme A synthase): pontocerebellar hypoplasia, type 12 (OMIM:618266, 1/4)
- ITGAV (integrin subunit alpha V): immune dysregulation, neurodevelopmental defects, and colitis (OMIM:621375, 1/2)
- MAU2 (MAU2 sister chromatid cohesion factor): Cornelia de Lange syndrome 7 (OMIM:621570, 1/1)
- GINS1 (GINS complex subunit 1): combined immunodeficiency due to GINS1 deficiency (OMIM:617827, 5/5)
- FZR1 (fizzy and cell division cycle 20 related 1): developmental and epileptic encephalopathy 109 (OMIM:620145, 1/1)
- MMADHC (metabolism of cobalamin associated D): methylmalonic acidemia cblD type (OMIM:620953, 1/1)
- BNIP1 (BCL2 interacting protein 1): spondyloepiphyseal dysplasia, Holling type (OMIM:621345, 1/2)
- NUP155 (nucleoporin 155): atrial fibrillation, familial, 15 (OMIM:615770, 3/5)
- SCN4A (sodium voltage-gated channel alpha subunit 4): congenital myopathy 22A, classic (OMIM:620351, 3/6)
- GTPBP2 (GTP binding protein 2): Jaberi-Elahi syndrome (OMIM:617988, 1/3)
- ASNS (asparagine synthetase (glutamine-hydrolyzing)): congenital microcephaly - severe encephalopathy - progressive cerebral atrophy syndrome (OMIM:615574, 3/3)
- MED16 (mediator complex subunit 16): Guillouet-Gordon syndrome (OMIM:621220, 1/18)
- KMT2B (lysine methyltransferase 2B): intellectual developmental disorder, autosomal dominant 68 (OMIM:619934, 1/1)
- BRD4 (bromodomain containing 4): Cornelia de Lange syndrome 6 (OMIM:620568, 1/14)
- CRLS1 (cardiolipin synthase 1): combined oxidative phosphorylation deficiency 57 (OMIM:620167, 1/4)
- PRKAG2 (protein kinase AMP-activated non-catalytic subunit gamma 2): lethal congenital glycogen storage disease of heart (OMIM:261740, 1/5)
- SDHA (succinate dehydrogenase complex flavoprotein subunit A): dilated cardiomyopathy 1GG (OMIM:613642, 3/15)
- NADK2 (NAD kinase 2, mitochondrial): progressive encephalopathy with leukodystrophy due to DECR deficiency (OMIM:616034, 1/1)
- TRPV6 (transient receptor potential cation channel subfamily V member 6): hyperparathyroidism, transient neonatal (OMIM:618188, 5/6)
- DEPDC5 (DEP domain containing 5, GATOR1 subcomplex subunit): developmental and epileptic encephalopathy 111 (OMIM:620504, 2/8)
- ZMPSTE24 (zinc metallopeptidase STE24): restrictive dermopathy 1 (OMIM:275210, 1/1)
- RPL26 (ribosomal protein L26): Diamond-Blackfan anemia 11 (OMIM:614900, 1/1)
- MPDZ (multiple PDZ domain crumbs cell polarity complex component): hydrocephalus, nonsyndromic, autosomal recessive 2 (OMIM:615219, 2/4)
- MDFIC (MyoD family inhibitor domain containing): lymphatic malformation 12 (OMIM:620014, 2/7)
- ERF (ETS2 repressor factor): Chitayat syndrome (OMIM:617180, 3/4)
- GBE1 (1,4-alpha-glucan branching enzyme 1): glycogen storage disease due to glycogen branching enzyme deficiency (OMIM:232500, 2/2)
- PPP3CA (protein phosphatase 3 catalytic subunit alpha): arthrogryposis, cleft palate, craniosynostosis, and impaired intellectual development (OMIM:618265, 1/2)
- TNFRSF11A (TNF receptor superfamily member 11a): Paget disease of bone 2, early-onset (OMIM:602080, 1/1)
- UNC13A (unc-13 homolog A): neurodevelopmental disorder with hypotonia, epilepsy, and absent speech (OMIM:621455, 1/1)
- SNAP25 (synaptosome associated protein 25): congenital myasthenic syndrome 18 (OMIM:616330, 1/1)
- COX18 (cytochrome c oxidase assembly factor COX18): mitochondrial complex IV deficiency nuclear type 25 (OMIM:621487, 1/1)
- POMK (protein O-mannose kinase): muscular dystrophy-dystroglycanopathy (congenital with brain and eye anomalies), type a, 12 (OMIM:615249, 1/1)
- NEXN (nexilin F-actin binding protein): autosomal recessive dilated cardiomyopathy 2M (OMIM:621261, 2/3)
- GLDN (gliomedin): lethal congenital contracture syndrome 11 (OMIM:617194, 5/6)
- BICD2 (BICD cargo adaptor 2): spinal muscular atrophy, lower extremity-predominant, 2b, prenatal onset, autosomal dominant (OMIM:618291, 1/2)
- ESAM (endothelial cell adhesion molecule): neurodevelopmental disorder with intracranial hemorrhage, seizures, and spasticity (OMIM:620371, 2/13)
- SERPINH1 (serpin family H member 1): osteogenesis imperfecta type 10 (OMIM:613848, 1/1)
- LSM7 (LSM7 homolog, U6 small nuclear RNA and mRNA degradation associated): leukodystrophy and cerebellar atrophy (OMIM:621191, 1/1)
- PLG (plasminogen): hypoplasminogenemia (OMIM:217090, 1/2)
- ADCY6 (adenylate cyclase 6): lethal congenital contracture syndrome 8 (OMIM:616287, 2/2)
- SHQ1 (SHQ1, H/ACA ribonucleoprotein assembly factor): neurodevelopmental disorder with dystonia and seizures (OMIM:619922, 1/1)
